Disease: bladder squamous cell carcinoma
Species: Drosophila melanogaster
Database: Alliance of Genome Resources disease annotations
Description: A carcinoma of bladder that is manifested in squamous cells of the bladder.
Identifier: DOID:3742
Parent terms: is a squamous cell carcinoma; is a bladder carcinoma
Evidence codes: IEA electronic annotation

Associated genes (1):
- Pten (Phosphatase and tensin homolog): marker via orthology, IEA based on PTEN (Hsa)
